Organism: Xenopus tropicalis
Source: Alliance of Genome Resources disease annotations
Evidence codes: IEA electronic annotation

Associated genes (2):
- trim2 (tripartite motif containing 2): implicated via orthology, IEA based on tn (Dme)
- trim3 (tripartite motif containing 3): implicated via orthology, IEA based on tn (Dme)

Disease: autosomal recessive limb-girdle muscular dystrophy type 2H
An autosomal recessive limb-girdle muscular dystrophy that has material basis in mutation in the gene encoding tripartite motif-containing protein-32 (TRIM32) on chromosome 9q.
Identifier: DOID:0110282
Synonyms: LGMD2H; LGMDR8; limb-girdle muscular dystrophy due to TRIM32 deficiency; limb-girdle muscular dystrophy type 2H; muscular dystrophy Hutterite type; sarcotubular myopathy
Parent terms: is a autosomal recessive limb-girdle muscular dystrophy
